Organism: Mus musculus
Source: miEAA, TransmiR Transcription factors precursor

microRNAs (229):
mmu-let-7e, mmu-let-7g, mmu-mir-101a, mmu-mir-101c, mmu-mir-103-2, mmu-mir-106b, mmu-mir-1192, mmu-mir-12180, mmu-mir-12182, mmu-mir-12185, mmu-mir-12191, mmu-mir-12192, mmu-mir-12197, mmu-mir-12199, mmu-mir-12201, mmu-mir-12202, mmu-mir-1249, mmu-mir-125a, mmu-mir-126a, mmu-mir-1291, mmu-mir-130a, mmu-mir-130c, mmu-mir-145b, mmu-mir-148a, mmu-mir-148b,
mmu-mir-150, mmu-mir-1668, mmu-mir-17, mmu-mir-1839, mmu-mir-1843b, mmu-mir-185, mmu-mir-1893, mmu-mir-1894, mmu-mir-1898, mmu-mir-18a, mmu-mir-1929, mmu-mir-1938, mmu-mir-1945, mmu-mir-1955, mmu-mir-1956, mmu-mir-1960, mmu-mir-1966, mmu-mir-1967, mmu-mir-1968, mmu-mir-1970c, mmu-mir-1981, mmu-mir-1982, mmu-mir-19a, mmu-mir-19b-1, mmu-mir-1b,
mmu-mir-200a, mmu-mir-200b, mmu-mir-207, mmu-mir-20a, mmu-mir-218-1, mmu-mir-21c, mmu-mir-22, mmu-mir-25, mmu-mir-26a-2, mmu-mir-26b, mmu-mir-29b-2, mmu-mir-29c, mmu-mir-301a, mmu-mir-3058, mmu-mir-3060, mmu-mir-3061, mmu-mir-3062, mmu-mir-3064, mmu-mir-3066, mmu-mir-3068, mmu-mir-3072, mmu-mir-3076, mmu-mir-3084-2, mmu-mir-3091, mmu-mir-3099,
mmu-mir-30a, mmu-mir-30b, mmu-mir-30c-1, mmu-mir-30d, mmu-mir-30e, mmu-mir-3102, mmu-mir-32, mmu-mir-320, mmu-mir-326, mmu-mir-33, mmu-mir-339, mmu-mir-344g, mmu-mir-3470a, mmu-mir-3473e, mmu-mir-3473f, mmu-mir-350, mmu-mir-3535, mmu-mir-378c, mmu-mir-423, mmu-mir-429, mmu-mir-450a-1, mmu-mir-450a-2, mmu-mir-450b, mmu-mir-466q, mmu-mir-484,
mmu-mir-491, mmu-mir-5113, mmu-mir-5114, mmu-mir-5121, mmu-mir-5122, mmu-mir-5123, mmu-mir-5124a, mmu-mir-5125, mmu-mir-5133, mmu-mir-5136, mmu-mir-542, mmu-mir-546, mmu-mir-5615-1, mmu-mir-5618, mmu-mir-5620, mmu-mir-5621, mmu-mir-5623, mmu-mir-5627, mmu-mir-568, mmu-mir-5709, mmu-mir-5710, mmu-mir-6340, mmu-mir-6345, mmu-mir-6357, mmu-mir-6374,
mmu-mir-6377, mmu-mir-6387, mmu-mir-6391, mmu-mir-6398, mmu-mir-6400, mmu-mir-6403, mmu-mir-6407, mmu-mir-6418, mmu-mir-6516, mmu-mir-664, mmu-mir-681, mmu-mir-688, mmu-mir-6898, mmu-mir-6899, mmu-mir-6901, mmu-mir-6902, mmu-mir-6910, mmu-mir-6913, mmu-mir-6916, mmu-mir-6928, mmu-mir-6933, mmu-mir-6942, mmu-mir-6943, mmu-mir-6945, mmu-mir-6948,
mmu-mir-6951, mmu-mir-6956, mmu-mir-6957, mmu-mir-6958, mmu-mir-6959, mmu-mir-6962, mmu-mir-6964, mmu-mir-6966, mmu-mir-6980, mmu-mir-6981, mmu-mir-6987, mmu-mir-6988, mmu-mir-6992, mmu-mir-6995, mmu-mir-6997, mmu-mir-6998, mmu-mir-6999, mmu-mir-7002, mmu-mir-7006, mmu-mir-7008, mmu-mir-7009, mmu-mir-701, mmu-mir-7012, mmu-mir-7015, mmu-mir-7017,
mmu-mir-7019, mmu-mir-702, mmu-mir-7027, mmu-mir-7030, mmu-mir-7036b, mmu-mir-7043, mmu-mir-7044, mmu-mir-7046, mmu-mir-7051, mmu-mir-7054, mmu-mir-7065, mmu-mir-7067, mmu-mir-7068, mmu-mir-7069, mmu-mir-7074, mmu-mir-7075, mmu-mir-7077, mmu-mir-7078, mmu-mir-7079, mmu-mir-7080, mmu-mir-7087, mmu-mir-7090, mmu-mir-7116, mmu-mir-7213, mmu-mir-7226,
mmu-mir-7235, mmu-mir-7237, mmu-mir-7243, mmu-mir-761, mmu-mir-7647, mmu-mir-7652, mmu-mir-7654, mmu-mir-7656, mmu-mir-7657, mmu-mir-7658, mmu-mir-7661, mmu-mir-7662, mmu-mir-7663, mmu-mir-7670, mmu-mir-7671, mmu-mir-7672, mmu-mir-7675, mmu-mir-7677, mmu-mir-7679, mmu-mir-7682, mmu-mir-7a-1, mmu-mir-8097, mmu-mir-8112, mmu-mir-8113, mmu-mir-8114,
mmu-mir-874, mmu-mir-92a-1, mmu-mir-93, mmu-mir-99b

microRNA set: Foxf1
